# Fox-Fordyce disease

Organism: Homo sapiens
Source: Enrichr library Rare Diseases AutoRIF Gene Lists
Set type: genes associated with a disease
Resource: https://amp.pharm.mssm.edu/geneshot/

Genes (14):
ABR, CAD, CAST, CD68, CEACAM5, COIL, DPT, FOXA1, FOXC1, ITCH, KIT, PIP, POMC, SPRR2A
